# GOBP_REGULATION_OF_PROTEIN_ACETYLATION

Organism: Mus musculus
Source: MSigDB 2026.2.Mm, GO biological process

regulation of protein acetylation

Members (16):
Xbp1, Bmal1, Arid5a, Nfe2, Hint2, Sirt3, Klf15, Pml, Dip2b, Dip2a, Hdac2, Ep300, Cep295, Sirt1, Kat5, Hdac6

Exact source: GO:1901983
